# old mitotic spindle pole body

Organism: Candida parapsilosis CDC317
Source: Gene Ontology annotations
Aspect: cellular component
Evidence codes: IEA electronic annotation

The spindle pole body that exists in a cell prior to spindle pole body duplication. An old spindle pole body segregates to the daughter cell upon mitosis, and lacks active proteins involved in signaling exit from mitosis.

Genes annotated directly: located in, IEA (9):
MOB1 CPAR2_204760 TUB4 BUB1 CDC28 BUB2 CPAR2_703120 CLB2 CDC15

Identifier: GO:0071957
Synonyms: old SPB
Parent terms: is a mitotic spindle pole body
